# Headache

Organism: Homo sapiens
Source: Harmonizome dataset HuGE Navigator Gene-Phenotype Associations
Set type: phenotype
Association: gene-phenotype associations by automated GWAS curation
Measurement: genetic association by text-mining

Cephalgia, or pain sensed in various parts of the head, not confined to the area of distribution of any nerve. (Human Phenotype Ontology, HP_0002315)

Genes (18):
ADH1B ALDH2 EDNRA CX3CR1 MAOA ADORA2A ESR2 ABCB1 CYP2D6 SLC6A4 COMT APP BDNF POLG PSEN1 DRD4 SLC6A3 WFS1
